extrahepatic duct
Danio rerio, FishEnrichr library Phenotype GeneRIF Predicted zscore

Set type: genes predicted for the term from their co-expression with genes already linked to it

Genes (88):
- six1b (SIX homeobox 1b)
- alcamb (activated leukocyte cell adhesion molecule b)
- atoh1a (atonal bHLH transcription factor 1a)
- gsc (goosecoid)
- gspt1l (G1 to S phase transition 1, like)
- nucleolin (nucleolin multifunctional protein)
- gfi1aa (growth factor independent 1A transcription repressor a)
- snai1a (snail family zinc finger 1a)
- lfng (LFNG O-fucosylpeptide 3-beta-N-acetylglucosaminyltransferase)
- and2 (actinodin2)
- aplnrb (apelin receptor b)
- kcng4b (potassium voltage-gated channel modifier subfamily G member 4b)
- stm (starmaker)
- hspb1 (heat shock protein family B (small) member 1)
- msgn1 (mesogenin 1)
- pcsk5a (proprotein convertase subtilisin/kexin type 5a)
- mecp2 (methyl CpG binding protein 2)
- elavl1a (ELAV like RNA binding protein 1a)
- fgfr1a (fibroblast growth factor receptor 1a)
- cart4 (cocaine- and amphetamine-regulated transcript 4)
- crabp2b (cellular retinoic acid binding protein 2, b)
- ajuba (ajuba LIM protein)
- gata6 (GATA binding protein 6)
- atp2b1a (ATPase plasma membrane Ca2+ transporting 1a)
- ror2 (receptor tyrosine kinase-like orphan receptor 2)
- hdac1 (histone deacetylase 1)
- gpc4 (glypican 4)
- tmc2a (transmembrane channel-like 2a)
- fgf8a (fibroblast growth factor 8a)
- ssrp1a (structure specific recognition protein 1a)
- slc17a8 (solute carrier family 17 member 8)
- chrd (chordin)
- hes3 (hes family bHLH transcription factor 3)
- ddx39ab (DExD-box helicase 39Ab)
- dkk1b (dickkopf WNT signaling pathway inhibitor 1b)
- ism1 (isthmin 1)
- lamb1a (laminin subunit beta 1a)
- myo6b (myosin VIb)
- gar1 (GAR1 ribonucleoprotein)
- rbm24a (RNA binding motif protein 24a)
- vangl2 (VANGL planar cell polarity protein 2)
- otol1a (otolin 1a)
- foxi1 (forkhead box i1)
- tmc1 (transmembrane channel-like 1)
- nog1 (noggin 1)
- lft2 (lefty2)
- akap12b (A-kinase anchoring protein 12b)
- cers2b (ceramide synthase 2b)
- racgap1 (Rac GTPase activating protein 1)
- fgf10b (fibroblast growth factor 10b)
- sox21a (SRY-box transcription factor 21a)
- ephb4b (eph receptor B4b)
- efnb2b (ephrin B2b)
- kremen1 (kringle containing transmembrane protein 1)
- dpy30 (dpy-30 histone methyltransferase complex regulatory subunit)
- smo (smoothened, frizzled class receptor)
- sall4 (spalt-like transcription factor 4)
- lft1 (lefty1)
- sae1 (SUMO1 activating enzyme subunit 1)
- fgf3 (fibroblast growth factor 3)
- foxa3 (forkhead box A3)
- esco2 (establishment of sister chromatid cohesion N-acetyltransferase 2)
- metap2b (methionyl aminopeptidase 2b)
- tdgf1 (teratocarcinoma-derived growth factor 1)
- etv4 (ETS variant transcription factor 4)
- rbmx (RNA binding motif protein X-linked)
- ctnna1 (catenin alpha 1)
- bms1 (BMS1 ribosome biogenesis factor)
- s100s (S100 calcium binding protein S)
- fbl (fibrillarin rRNA 2'-O-methyltransferase)
- fzd7b (frizzled class receptor 7b)
- tbxta (T-box transcription factor Ta)
- arf1 (ARF GTPase 1)
- dld (deltaD)
- dvl2 (dishevelled segment polarity protein 2)
- sfrp1a (secreted frizzled-related protein 1a)
- bmp2b (bone morphogenetic protein 2b)
- bmp2a (bone morphogenetic protein 2a)
- ccnd1 (cyclin D1)
- gdf6a (growth differentiation factor 6a)
- mttp (microsomal triglyceride transfer protein)
- wnt5b (wingless-type MMTV integration site family, member 5b)
- her1 (hairy-related 1)
- pax2a (paired box 2a)
- fzd7a (frizzled class receptor 7a)
- yap1 (Yes1 associated transcriptional regulator)
- ctcf (CCCTC-binding factor (zinc finger protein))
- rarab (retinoic acid receptor, alpha b)
